Organism: Homo sapiens
Source: ChEA3 tissue library, breast
Content: genes co-expressed with the factor in samples of this tissue

Co-expressed genes (300):
ELANE, DEFA3, AHSP, HBM, TSPO2, DEFA4, HBZ, MS4A3, RNASE3, DEFA1, DEFA1B, CA1, HBD, PRG3, GYPB, RHAG, HBB, MORF4L1P6, ALAS2, GYPA, HBA1, HBA2, HBG1, RETN, CTSG,
IFIT1B, RP13-650G11.1, HBG2, RNASE2, CAMP, EPB42, RP11-524C21.1, S100A12, CLC, PGLYRP1, SPTA1, BPI, CEACAM8, SMIM24, GLOD5, RGL4, RP11-38J22.2, MNDA, RFESD, DEFA8P, AMD1P2, NCF4, MMP8, AIF1, FXYD6-FXYD2,
ADGRG3, TRBV6-7, C19orf38, FCER1G, FCGR3B, RP11-72H11.1, CCT6A2P, CLEC4A, MFNG, CEACAM4, FCN1, TRAV11, SIRPB1, RHCE, LRRC25, GLT1D1, LCP2, VNN2, LILRA1, LILRB2, ITGB3, LST1, LILRB3, TYROBP, OR56B4,
CXCR1, HPSE, PLEK, CFP, NCF2, RP11-87N24.1, LYZ, BCL2A1, KEL, CDKN2D, STX11, PRSS57, TRIM10, SELL, P2RX1, TRBV5-5, BIN2, NCF1C, CTSS, GP6, PROK2, SH3BGRL3, RAB37, MTND5P32, GP9,
LMO2, LY86, P2RY13, MPO, LAPTM5, GATA1, MTCO3P23, RP11-925D8.3, NLRC4, AQP10, TREM1, FGR, CD300E, CD300LF, RP11-399N22.3, PILRA, TBXAS1, TREML3P, CLEC12A, CD1D, CEACAM3, AQP9, AC006946.12, CLEC4D, C1orf162,
CTSE, MPEG1, MTND3P12, CR1L, HCAR3, IGLV3-7, HEMGN, SCGB1D4, ROPN1L, RP1-229K20.5, THEMIS2, HBQ1, JSRP1, RNASE6, GAB3, CYBB, RP11-272L13.4, SRGN, CTC-756D1.1, PRG2, PTGS1, MPIG6B, GPSM3, EVI2B, PRKCB,
CST7, HCST, VSTM1, APOBEC3A, CTD-2370N5.3, PIK3CG, TBPL1, ARG1, NRGN, AC092601.1, CCT6A3P, CETP, CRYM, TLR8, NDUFA5P1, ADGRE1, SNX20, SELP, BTK, TREML4, KCTD9P1, GLIPR2, GPR84, NFE2, C3AR1,
RP11-392O18.2, UQCRHP3, FPR1, CLEC4E, TREML1, EPX, RP11-330C7.3, MXD1, AC018755.18, CCL5, NCF1B, UBXN11, SLC4A1, CLEC5A, GAPT, FPR2, PF4, HK3, S100A8, EAF2, SLC7A7, SNCA, CARD16, RPL23AP1, RP11-632K20.7,
C16orf54, FERMT3, RP11-571F15.2, RP3-521E19.3, GCA, TCL1A, DOK2, ACCSL, HRH2, RP4-673D20.4, DUSP21, GRAP2, FAM177B, MPP1, ADGRE3, ACP3, CD244, CPNE5, RASSF2, TIPE2, DOK3, PRTN3, MCEMP1, OSBP2, PTCHD3P2,
EIF1B, C5AR1, IL1RN, PPBP, PF4V1, RP11-586K12.13, PRR29, AC008984.7, OSCAR, TRGV7, HACD4, AC104389.1, SDCBPP1, AGBL5, GP1BA, ARHGDIB, ADA2, STAP1, ITGB2, ICAM2, TRPC2, CSF3R, OST4, CCL3L3, CTC-435M10.3,
IFI30, NPL, RP11-254B13.4, FAXDC2, RP11-217O12.1, FRMD3, SIGLEC5, CCL3, CD300LB, CD52, NINJ2, TNF, SIRPD, HERC2P11, PIWIL4, MARCHF2, PRAM1, RIT1, SASH3, SNRPN, TPP1, CMTM5, CARD19, ALOX5AP, BSPH1,
ALOX5, LIPN, RGS10, HCG4P5, SLED1, CMTM2, LCP1, PLB1, NLRP3, FAM209A, F13A1, PTCRA, FECH, CXCR2, CD68, LY6G6F, SLC9A9, GFI1B, HMGB1P23, TPST2, XK, AC019185.2, GNG11, TZMP1, NT5C3A

Transcription factor: CEBPE (CCAAT enhancer binding protein epsilon)
